R-SMAD binding
Homo sapiens, Harmonizome dataset GO Molecular Function Annotations 2025

Interacting selectively and non-covalently with a receptor-regulated SMAD signaling protein. (Gene Ontology, GO_0070412)

Link: http://amigo.geneontology.org/amigo/term/GO:0070412
Set type: molecular function
Association: gene-molecular function associations from curated gene annotations
Measurement: association by literature curation

Genes (22):
DROSHA DDX5 SMAD3 SMURF1 PAX6 JUN TRIM33 ANKRD1 FOS MEN1 PPM1A RGCC SMAD6 RANBP3 MTMR4 PPARG STUB1 SMAD4 PMEPA1 FOXH1 LDLRAD4 SMAD2
